Transcription factor: ZNF808 (zinc finger protein 808)
Species: Homo sapiens
Database: ChEA3, GTEx co-expression library
Content: the 300 genes whose expression follows the factor's most closely across GTEx samples

Co-expressed genes (300):
ZNF701, ZNF81, ZNF417, PHC3, SPG11, SCAF11, MRFAP1, EBLN2, ZNF852, UBR2, TRAF6, NHLRC2, ERI3, RBM12B, TAF8, TTN-AS1, ZNF234, CEP15, ZNF791, MCM9, EVI5L, TRMT2B, PHYHIPL, LANCL2, ZNF224,
SERP2, MAP6, CD58, POLR3H, TCEAL5, LRRC4B, NRSN2, ZNF619, ZNF428, GNL1, ZNF564, GNL3L, NIPBL, RPL32P3, ALG12, ZNF397, YWHAE, NCOA3, ELF1, PIN1, SCYL3, GDAP2, SP100, CALM2, GNAO1,
CACNG7, SLC60A2, ZKSCAN3, RNF169, LIMD1, CXorf38, ABHD8, REEP2, ADORA1, ASPNAT, KIF1A, EPB41L1, FBXO2, ASTN1, PCYT1B, HABP4, SCD5, PPP2R2B, BRSK1, C2orf68, ASPHD1, PPP2R2C, PODXL2, NYAP1, INTS4,
CTNND2, GET1, VMAC, TET2, HLA-F-AS1, ATAD2B, PNMA1, CSMD1, MLF2, NPAT, FBLL1, LSAMP, APC2, INTS8, RNFT2, PHACTR3, TRPM7, TCEA2, NFAT5, TTBK1, DZIP1, AFF1, LSM8, STMN3, MAPK10,
PITHD1, CFLAR, CTNNA2, ASIC1, ITSN2, BRINP1, CDIP1, ARL6IP1, PTPRA, ASRGL1, DCLRE1C, RNASEL, ERICH1, MSL2, MPP2, GDAP1, PPFIA2, CEND1, NALF1, FAIM2, ZBTB1, ZNF611, POLM, TCEAL2, CCDC174,
TCEAL7, GNAZ, CPNE6, FSD1, CADM2, ARNT2, VSTM2B, WASF1, CLIP3, FAM111A, HSD11B1L, DSCAM, CPT1C, MIR9-2HG, TUBB2A, WASF3, BEX1, TCEAL6, DCLK2, COX6A1, DLG2, HDGFL3, TAGLN3, SYT11, APBA1,
BAALC, ACSL6, ZNF90, CST3, DPYSL2, KIF5C, SH3GL3, N4BP2L2, AGAP1, KCNIP1, ZNF264, SCG3, SDHAP1, PMS2P3, CNNM1, MAPK8IP2, SNTG1, GDF1, ZNF718, CCDC92, PEA15, RUNDC3A, BSCL2, ZBTB37, POU3F3,
CELF4, ACOT7, CASKIN1, NRG3, NOL4, LRRC57, CSPG5, PIANP, FPGT, PALM, ATP6V1F, KBTBD11, NRCAM, ATCAY, DCTN1, RIMS4, TNPO2, ADGRB1, GDAP1L1, TBCB, OMA1, SCAMP5, DISP3, CHCHD6, CELF5,
JPH3, MTSS2, TMEM59L, LINC00641, BEX4, LENG8-AS1, ATF7IP, TRIM56, CA11, PTAR1, STK32C, SNPH, DPF1, SV2A, ZDHHC22, MED17, AP4B1-AS1, FMN2, SLC6A1, TRIM5, MAP3K2, NR4A2, ZNF586, INE1, HHIPL1,
C18orf32, TMEFF1, PNMA8A, ZNF587, MDGA2, IRF2, KIN, LMTK3, IL15, TSPAN7, DEAF1, BMERB1, FAM181B, NCAM2, CSTPP1, JAKMIP2, MARCHF7, SEPTIN3, INO80D, MT3, LCOR, MAP1A, MAPRE3, NGRN, EPB41L3,
NPAS3, TRIM38, CNRIP1, KHNYN, C1orf122, BRINP2, FAM169A, TSR2, B4GALNT4, SKP1, ANKS1B, DLG4, NME6, FBXO38, PRNP, NUMB, CPE, SLC71A3P, PUS10, POLG, PPP6R3, GRIA3, PROX2, MAPT, BLOC1S5,
MED29, CSMD2, SMIM45, LINC01574, ELFN2, KCNQ2, BRD3OS, PIAS1, RALYL, TRIM37, PAPOLG, MIR9-1HG, ADCY8, ADCYAP1R1, TPPP, FAM107A, GDI1, TIRAP, LINC01114, LGI1, CCDC106, REST, COL20A1, DNER, PNMA8B
